Organism: Bos taurus
Source: Gene Ontology annotations
Aspect: biological process
Further genes annotated only to more specific terms: 550
Evidence codes: IEA electronic annotation

Genes annotated directly: involved in, IEA (10):
- ARAP1 (ArfGAP with RhoGAP domain, ankyrin repeat and PH domain 1)
- PTPRJ (protein tyrosine phosphatase receptor type J)
- INSR (insulin receptor)
- P2RX7 (purinergic receptor P2X 7)
- ADD1 (adducin 1)
- FMR1 (Fragile X messenger ribonucleoprotein 1)
- CDC42 (cell division cycle 42)
- HDAC6 (histone deacetylase 6)
- PAFAH1B1 (platelet activating factor acetylhydrolase 1b regulatory subunit 1)
- HIP1R (huntingtin interacting protein 1 related)

GO term: positive regulation of cellular component organization
Any process that activates or increases the frequency, rate or extent of a process involved in the formation, arrangement of constituent parts, or disassembly of cell structures, including the plasma membrane and any external encapsulating structures such as the cell wall and cell envelope.
Identifier: GO:0051130
Synonyms: positive regulation of cell organisation; up regulation of cell organization; up-regulation of cell organization; upregulation of cell organization
Parent terms: is a positive regulation of cellular process; is a regulation of cellular component organization
Regulates: positively regulates cellular component organization
Child terms with annotated genes: positive regulation of organelle organization (263); positive regulation of very-low-density lipoprotein particle remodeling (2); positive regulation of protein-containing complex assembly (100); positive regulation of cell projection organization (147); positive regulation of protein-containing complex disassembly (18); positive regulation of integrin biosynthetic process (2); positive regulation of endocytosis (68); positive regulation of synapse structural plasticity (1); positive regulation of syncytium formation by plasma membrane fusion (7); positive regulation of phospholipid translocation (1); positive regulation of synapse maturation (6); positive regulation of cell-substrate junction organization (22); positive regulation of hyaluranon cable assembly (3); positive regulation of presynaptic membrane organization (1); positive regulation of synaptic vesicle membrane organization (4); positive regulation of cell junction assembly (47); positive regulation of supramolecular fiber organization (88); positive regulation of extracellular matrix organization (14); positive regulation of iron-sulfur cluster assembly (1); positive regulation of adherens junction organization (1); positive regulation of membrane tubulation (2); positive regulation of membrane invagination (6); positive regulation of mitotic nuclear envelope disassembly (1)
